Organism: Canis lupus familiaris
Source: Gene Ontology annotations
Aspect: biological process
Evidence codes: IBA biological aspect of ancestor; IEA electronic annotation

Genes annotated directly (4):
- PRPF39 (pre-mRNA processing factor 39): involved in, IBA; IEA
- LOC119864316 (U1 spliceosomal RNA): involved in, IEA
- SNRPC (small nuclear ribonucleoprotein polypeptide C): involved in, IEA; IBA
- SFSWAP (splicing factor SWAP): involved in, IBA; IEA

Complexes and other annotated entities (5):
- familiaris (dog) lncRNA (ENSCAFG00000054154.1): involved in, IEA
- familiaris (dog) lncRNA (ENSCAFG00000058456.1): involved in, IEA
- familiaris (dog) lncRNA (ENSCAFG00030007234.1): involved in, IEA
- familiaris (dog) lncRNA (ENSCAFG00845009718.1): involved in, IEA
- familiaris (dog) lncRNA (ENSCAFG00030007386.1): involved in, IEA

GO term: mRNA 5'-splice site recognition
Recognition of the intron 5'-splice site by components of the assembling spliceosome.
Identifier: GO:0000395
Synonyms: nuclear mRNA 5' splice site recognition; nuclear mRNA 5'-splice site recognition
Parent terms: is a mRNA splice site recognition; part of mRNA cis splicing, via spliceosome
